microRNA set: 15735639
Species: Rattus norvegicus
Database: miEAA, miRBase Pubmed precursor

microRNAs (4):
rno-mir-365 rno-mir-429 rno-mir-448 rno-mir-450a
